Organism: Candidozyma auris
Source: Gene Ontology annotations
Aspect: biological process
Evidence codes: IEA electronic annotation

Genes annotated directly (1):
- B9J08_001868: acts upstream of or within, IEA

GO term: mitotic actomyosin contractile ring maturation
The cellular process in which the mitotic contractile ring cytokinetic ring attains its fully functional state.
Identifier: GO:1902406
Parent terms: is a actomyosin contractile ring maturation; is a mitotic cell cycle process; part of mitotic cytokinesis
